Organism: Sus scrofa
Source: Gene Ontology annotations
Aspect: biological process
Evidence codes: IEA electronic annotation; ISS sequence or structural similarity

Genes annotated directly (4):
- EZR (ezrin): involved in, IEA
- PLS1 (plastin 1): involved in, IEA
- SLC5A1 (solute carrier family 5 member 1): involved in, ISS
- VIL1 (villin 1): involved in, IEA

GO term: intestinal D-glucose absorption
Uptake of D-glucose into the blood by absorption from the small intestine.
Identifier: GO:0001951
Parent terms: is a intestinal hexose absorption
